# kinase inhibitor activity

Organism: Macaca mulatta
Source: Gene Ontology annotations
Aspect: molecular function
Evidence codes: IBA biological aspect of ancestor; IEA electronic annotation

Binds to and stops, prevents or reduces the activity of a kinase.

Genes annotated directly (5):
- GCKR (glucokinase regulator): enables, IBA; IEA
- LRP6 (LDL receptor related protein 6): enables, IEA
- PPP2R5A (protein phosphatase 2 regulatory subunit B'alpha): contributes to, IEA
- RHOH (ras homolog family member H): enables, IEA
- SOCS1 (suppressor of cytokine signaling 1): enables, IEA

Further genes annotated to more specific terms (73):
QARS1, CAMK2N2, SPRY4, ANKRD42, DUSP22, PARVA, INKA1, PJA2, ANKLE2, SPRY3, TRIB3, SPRY2, RPTOR, PKIG, CDKN1C, DEPTOR, CDKN2D, CAMK2N1, NPM1, PKIA, PRKRIP1, INKA2, CASP3, RAB13, PRKAR2B,
PAK1IP1, HTRA2, PRKAR1A, KAT2B, MACROH2A1, SOCS3, INCA1, PTPRC, YWHAB, CDKN2C, HYAL2, CEP43, RACK1, PTPRB, SPRY1, SPRED2, GPRC5B, F7HJH1, HSPA5, SH3BP5, CIT, DNAJC3, PRKAG2, NCK1, NOLC1,
AKT1S1, IBTK, GSKIP, HSPB1, CDKN1B, LOC709988, MBIP, PKIB, CDKN1A, PPEF2, DUS2, PRKAR2A, PRKAR1B, ITPRIP, HEXIM2, CIB1, SPRED1, A0A1D5Q913, PREX1, HEXIM1, SMCR8, TRIB1, PREX2

Identifier: GO:0019210
Parent terms: is a enzyme inhibitor activity; is a kinase regulator activity
Child terms with annotated genes: protein kinase inhibitor activity (74)
